Organism: Homo sapiens
Source: KEA3, ARCHS4.coexp library
Content: genes co-expressed with the kinase across public RNA-seq samples

Co-expressed genes (300):
ABLIM2 ABR ADAM11 ADCY1 ADCY5 ADGRB1 ADGRB2 ADGRL1 AGAP1 AGAP2 AK5 ANKRD24 APBA1 APBB1 APLP1 ARFGEF3 ARHGDIG ARHGEF4 ARHGEF9 ARNT2 ASPHD1 ASPNAT ATCAY ATP13A2 ATP1A3
ATP2B2 ATP2B3 ATP6V0A1 ATP6V0E2 ATP9A B3GAT1 BAIAP3 BEX1 BRSK1 BRSK2 BSN CA11 CACNG3 CACNG7 CADM3 CALM1 CALM3 CALY CAMK1D CAMK1G CAMK2A CAMK2B CAMK2N1 CAMKK1 CAMKV
CASKIN1 CDH22 CDK5R1 CDK5R2 CELF3 CEND1 CEP170B CHD5 CHGB CHRM1 CHST1 CKMT1A CLIP3 CLSTN1 CLSTN3 CNTN1 CNTNAP1 CPE CPLX1 CPLX2 CRACDL CRTC1 CTNND2 CTXN1 DDN
DGKZ DIRAS1 DIRAS2 DLG4 DLGAP1 DLGAP3 DNAJC6 DNM1 DOC2A DOC2B DOCK3 DPP6 DUSP8 DYNC1I1 ELFN2 ENO2 ENTREP2 EPB41L1 FAIM2 FAM131A FAM131B FAM163B FAM219A FBXL16 FBXO2
FBXO41 FBXO44 FRRS1L GABBR1 GABBR2 GABRD GALNT9 GAS7 GCG GDI1 GIT1 GNAL GNAO1 GNG7 GOLGA7B GRIN1 HCN2 HPCA HPCAL4 HRH3 IDS IQSEC2 IQSEC3 JPH3 JPH4
KCNA2 KCNC1 KCNH3 KCNJ4 KCNJ9 KCNK4 KCNN1 KCNQ2 KCNS1 KCNT1 KIAA0513 KIF1A KIF3C KIF5A KLC2 KNDC1 LGI3 LHFPL4 LINGO1 LMTK1 LMTK3 LONRF2 LRRC4B LRTM2 LY6H
LYNX1 MAP1A MAP3K10 MAPK8IP1 MAPK8IP2 MAPK8IP3 MAPRE3 MAPT MGAT3 MGAT5B MPPED1 MTURN NAP1L2 NAPB NCDN NCS1 NDRG2 NDRG4 NECTIN1 NEURL1 NGEF NMNAT2 NPTXR NRGN NRSN2
NRXN2 NSG2 NSMF NYAP1 OLFM1 PACSIN1 PAK3 PALM PAQR6 PCSK1N PCSK2 PDE1B PDE2A PDXP PDZD4 PGBD5 PHF24 PHYHIP PI4KA PIANP PITPNM3 PNCK PNMA2 PNMA8A PNMA8B
PPFIA3 PPP2R2B PPP2R2C PRKAR1B PRKCG PRKCZ PRRT1 PRRT2 PSD PTPN5 PTPRN PTPRN2 RAB11FIP4 RAB3A RAB3C RAB6B RAP1GAP RAPGEF4 RAPGEFL1 RASD2 RASGRF1 RBFOX1 RBFOX3 RCAN2 REEP2
RGS11 RIMS3 RIMS4 RNF112 RPH3A RTN1 RUNDC3A SCAMP5 SCG2 SCG3 SCG5 SCN2B SCN3B SEPTIN3 SEPTIN5 SEZ6L2 SGSM1 SH3GL2 SHANK1 SHC3 SHISAL1 SLC12A5 SLC17A7 SLC22A17 SLC25A22
SLC25A23 SLC6A17 SLC7A14 SLC8A2 SMIM10L2A SMIM10L2B SNAP91 SNCB SNPH SOWAHA SPINT2 SPTBN2 SPTBN4 SRCIN1 ST8SIA3 STMN3 STX1A STX1B STXBP1 SULT4A1 SV2A SV2B SVOP SYN1 SYN2
SYNGR1 SYNGR3 SYP SYT5 SYT7 TCEAL2 TEF THRA TMEM130 TMEM151A TMEM151B TMEM179 TMEM59L TMOD2 TOM1L2 TPPP TTBK1 TTR TUBB4A UBE2QL1 UNC13A UNC5A VAMP2 VSTM2L VWA5B2

Kinase: PAK6 (p21 (RAC1) activated kinase 6)
